Organism: Danio rerio
Source: Gene Ontology annotations
Aspect: biological process
Evidence codes: IBA biological aspect of ancestor; IEA electronic annotation

Genes annotated directly (2):
- tlr8b (toll-like receptor 8b): involved in, IBA
- mavs (mitochondrial antiviral signaling protein): involved in, IEA

GO term: positive regulation of interleukin-6 production
Any process that activates or increases the frequency, rate, or extent of interleukin-6 production.
Identifier: GO:0032755
Synonyms: positive regulation of IL-6 production; up regulation of interleukin-6 production; up-regulation of interleukin-6 production; upregulation of interleukin-6 production
Parent terms: is a positive regulation of cytokine production; is a regulation of interleukin-6 production
Regulates: positively regulates interleukin-6 production
